vertebral compression fractures
Homo sapiens, Harmonizome dataset HPO Gene-Disease Associations

Link: http://compbio.charite.de/hpoweb/showterm?id=HP:0002953
Set type: phenotype
Association: gene-phenotype associations by mapping disease genes to disease phenotypes
Measurement: association by data aggregation

Genes (12):
- GBA1 (glucosylceramidase beta 1)
- NOTCH2 (notch receptor 2)
- P3H1 (prolyl 3-hydroxylase 1)
- AIP (AHR interacting HSP90 co-chaperone)
- MMP2 (matrix metallopeptidase 2)
- UROS (uroporphyrinogen III synthase)
- CRTAP (cartilage associated protein)
- SERPINF1 (serpin family F member 1)
- FKBP10 (FKBP prolyl isomerase 10)
- TNFRSF11A (TNF receptor superfamily member 11a)
- SQSTM1 (sequestosome 1)
- GORAB (golgin, RAB6 interacting)
